ceramide metabolic process (GO:0006672)
Danio rerio, FishEnrichr library GO Biological Process GeneRIF Predicted zscore

Set type: genes predicted for the term from their co-expression with genes already linked to it

Genes (94):
- ajuba (ajuba LIM protein)
- akt2 (AKT serine/threonine kinase 2)
- alcamb (activated leukocyte cell adhesion molecule b)
- arf1 (ARF GTPase 1)
- boc (BOC cell adhesion associated, oncogene regulated)
- cad (carbamoyl-phosphate synthetase 2, aspartate transcarbamylase, and dihydroorotase)
- cd2ap (CD2 associated protein)
- cdh2 (cadherin 2, type 1, N-cadherin (neuronal))
- cemip2 (cell migration inducing hyaluronidase 2)
- cers2b (ceramide synthase 2b)
- cldn5a (claudin 5a)
- col18a1a (collagen type XVIII alpha 1 chain a)
- col4a5 (collagen type IV alpha 5 chain)
- col4a6 (collagen, type IV, alpha 6)
- creb3l2 (cAMP responsive element binding protein 3 like 2)
- csad (cysteine sulfinic acid decarboxylase)
- ctnna1 (catenin alpha 1)
- cxadr (CXADR cell adhesion molecule)
- cyp2aa9 (cytochrome P450, family 2, subfamily AA, polypeptide 9)
- dag1 (dystroglycan 1)
- dla (deltaA)
- dlc (deltaC)
- dld (deltaD)
- dlx3b (distal-less homeobox 3b)
- dusp6 (dual specificity phosphatase 6)
- epha4a (eph receptor A4a)
- ephb4a (eph receptor B4a)
- ephb4b (eph receptor B4b)
- ewsr1a (EWS RNA binding protein 1a)
- fabp1b.1 (fatty acid binding protein 1b, tandem duplicate 1)
- fabp2 (fatty acid binding protein 2, intestinal)
- fbn3 (fibrillin 3)
- fgfr1a (fibroblast growth factor receptor 1a)
- fgfr2 (fibroblast growth factor receptor 2)
- fn1a (fibronectin 1a)
- fras1 (Fraser extracellular matrix complex subunit 1)
- frem1b (Fras1 related extracellular matrix 1b)
- frem3 (Fras1 related extracellular matrix 3)
- fzd7a (frizzled class receptor 7a)
- gata6 (GATA binding protein 6)
- gja1b (gap junction protein alpha 1b)
- gli1 (GLI family zinc finger 1)
- gli2a (GLI family zinc finger 2a)
- gli2b (GLI family zinc finger 2b)
- gpc4 (glypican 4)
- greb1 (growth regulating estrogen receptor binding 1)
- grhl1 (grainyhead like transcription factor 1)
- gspt1l (G1 to S phase transition 1, like)
- heatr1 (HEAT repeat containing 1)
- hmcn2 (hemicentin 2)
- hoxb1a (homeobox B1a)
- igf2bp1 (insulin like growth factor 2 mRNA binding protein 1)
- inppl1a (inositol polyphosphate phosphatase like 1a)
- ism1 (isthmin 1)
- jam3b (junctional adhesion molecule 3b)
- jupa (junction plakoglobin a)
- krt8 (keratin 8)
- lama1 (laminin subunit alpha 1)
- lamb1a (laminin subunit beta 1a)
- meis3 (myeloid ecotropic viral integration site 3)
- mmp15b (matrix metallopeptidase 15b)
- mthfd1b (methylenetetrahydrofolate dehydrogenase (NADP+ dependent) 1b)
- mttp (microsomal triglyceride transfer protein)
- myh9a (myosin, heavy chain 9a, non-muscle)
- myo1b (myosin IB)
- myo5b (myosin VB)
- net1 (neuroepithelial cell transforming 1)
- notch3 (notch receptor 3)
- paics (phosphoribosylaminoimidazole carboxylase, phosphoribosylaminoimidazole succinocarboxamide synthetase)
- panx1a (pannexin 1a)
- pard6gb (par-6 family cell polarity regulator gamma b)
- plod1a (procollagen-lysine, 2-oxoglutarate 5-dioxygenase 1a)
- plxnb2a.1 (plexin b2a, tandem duplicate 1)
- prpf8 (pre-mRNA processing factor 8)
- rab11a (RAB11a, member RAS oncogene family)
- sec24d (SEC24 homolog D, COPII coat complex component)
- sec31a (SEC31 homolog A, COPII coat complex component)
- slc16a1b (solute carrier family 16 member 1b)
- slc1a2b (solute carrier family 1 member 2b)
- slc4a4a (solute carrier family 4 member 4a)
- smarca4a (SWI/SNF related BAF chromatin remodeling complex subunit ATPase 4a)
- smo (smoothened, frizzled class receptor)
- sox2 (SRY-box transcription factor 2)
- sulf1 (sulfatase 1)
- tfap2a (transcription factor AP-2 alpha)
- tfap2c (transcription factor AP-2 gamma (activating enhancer binding protein 2 gamma))
- tp63 (tumor protein p63)
- vangl2 (VANGL planar cell polarity protein 2)
- vclb (vinculin b)
- wls (Wnt ligand secretion mediator)
- wnt3a (wingless-type MMTV integration site family, member 3A)
- wnt5b (wingless-type MMTV integration site family, member 5b)
- yap1 (Yes1 associated transcriptional regulator)
- ybx1 (Y box binding protein 1)
